eukaryotic translation initiation factor 2 complex
Mus musculus, miEAA, miRPathDB GO Cellular component mature

microRNAs (4):
- mmu-miR-1839-5p
- mmu-miR-196a-5p
- mmu-miR-196b-5p
- mmu-miR-331-5p
